Organism: Danio rerio
Source: FishEnrichr library GO Biological Process GeneRIF Predicted zscore
Set type: genes predicted for the term from their co-expression with genes already linked to it

Genes (101):
cdkn1ca, ism1, gpc4, wls, dlx3b, cdh2, naca, notch3, smo, mef2ca, ephb4b, rpl36, dcaf7, her2, gata5, sec31a, hes1, lft1, ppp2r3a, fgf4, dtnba, smtlb, col4a5, neurog1, rps19,
dla, unc45b, vdac2, otx2b, col2a1b, ybx1, sp9, meox1, fezf2, rnf207b, foxa2, gbx2, plod1a, zeb1b, nkx2.7, sox2, vgll4b, selenoh, smad1, boc, gh1, rax, dlx5a, hmx1, fgf8a,
rpl22, meis3, col18a1a, ewsr1a, igf2bp1, e2f7, nog1, mecp2, gli2b, glrx3, pitx3, jam3b, pdx1, ascl1b, prl, lamb1a, pes1, eif3ha, hey1, dlx2a, dlx1a, wnt5b, otpb, her8a, hspb11,
sulf1, ajuba, fzd7a, arf1, yap1, cct2, serpinh1b, mnx1, rpl22l1, efnb2b, pcdh18b, dusp6, foxc1a, epha4a, meis1b, hoxd4a, myf5, dld, six3b, tfap2a, sfrp5, cdon, alcamb, gsc, selenon,
isl2a

Gene set: adenohypophysis development (GO:0021984)
